MP_ABNORMAL_SUCROSE_SOLUTION_PREFERENCE
Mus musculus, MSigDB 2026.2.Mm, Mammalian Phenotype Ontology

any anomaly in the desire to drink water containing sucrose compared to consuming straight water

Exact source: MP:0020379

Members (7):
- Calhm2 (calcium homeostasis modulator family member 2)
- Cpe (carboxypeptidase E)
- Iglon5 (IgLON family member 5)
- Men1 (multiple endocrine neoplasia 1)
- Prkaa2 (protein kinase, AMP-activated, alpha 2 catalytic subunit)
- Setd1a (SET domain containing 1A)
- Slitrk2 (SLIT and NTRK-like family, member 2)
